Organism: Homo sapiens
Source: LncTarD

Positively regulated targets (1):
- MTK-1: Cervical squamous cell carcinoma, cell proliferation(+); PMID 30854069

Regulator (lncRNA or gene): OIS1
